Organism: Saccharomyces cerevisiae S288C
Source: Saccharomyces Genome Database phenotype annotations

Genes whose perturbation gives this phenotype (3):
- CDC42 (Rho family GTPase CDC42): conditional, classical genetics, repressing conditions, random budding pattern in ~35% of cells PMID:2164028
- HOG1 (mitogen-activated protein kinase HOG1): null, classical genetics, YEPD, during the recovery phase the null mutant initiates a new bud rather than resuming growth of the pri PMID:7941729; null, homozygous diploid, YEPD, during the recovery phase the diploid null mutant shows a more random budding pattern rather than sh PMID:7941729
- PBS2 (mitogen-activated protein kinase kinase PBS2): null, classical genetics, YEPD, during the recovery phase the null mutant initiates a new bud rather than resuming growth of the pri PMID:7941729; null, homozygous diploid, YEPD, during the recovery phase the diploid null mutant shows a more random budding pattern rather than sh PMID:7941729

Phenotype: budding pattern: abnormal (glucose)
Parent terms: is a budding pattern: abnormal
